DLIT_137, allen brain
Homo sapiens, Human Reference Atlas ASCT+B tables

Located in: cerebral cortex
Organ: allen brain
References: Siletti, Kimberly et al. 2022. "Transcriptomic diversity of cell types across the adult human brain." bioRxiv. https://doi.org/10.1101/2022.10.12.511898; https://doi.org/10.1101/2022.10.12.511898

Gene markers (3):
AC005150.1, CTD-2195H9.1, LINC02196
